Foxc1 (forkhead box C1)
Mus musculus, TFLink, small- and large-scale evidence

Targets (9):
Cxcl12, Cxcr4, Dll4, Hey2, Litaf, Msx2, Runx2, Snai1, Tbx1
